Organism: Saccharomyces cerevisiae S288C
Source: Gene Ontology annotations
Aspect: biological process
Evidence codes: IBA biological aspect of ancestor; IEA electronic annotation

Genes annotated directly (2):
- VPS34 (phosphatidylinositol 3-kinase VPS34): involved in, IBA
- VPS38 (Vps38p): involved in, IBA

Genes annotated directly: involved in, IEA (6):
ARG82 FIG4 INP51 INP52 INP53 SAC1

Complexes and other annotated entities (3):
- PAS complex: involved in, IEA
- Phosphatidylinositol 3-kinase complex II: involved in, IEA
- Phosphatidylinositol 3-kinase complex, class III, type I: involved in, IEA

GO term: phosphatidylinositol-3-phosphate biosynthetic process
The chemical reactions and pathways resulting in the formation of phosphatidylinositol-3-phosphate, a phosphatidylinositol monophosphate carrying the phosphate group at the 3-position.
Identifier: GO:0036092
Synonyms: phosphatidylinositol-3-phosphate anabolism; phosphatidylinositol-3-phosphate biosynthesis; phosphatidylinositol-3-phosphate formation; phosphatidylinositol-3-phosphate synthesis; PI(3)P biosynthesis; PtdIns3P biosynthesis
Parent terms: is a phosphatidylinositol phosphate biosynthetic process
